Organism: Homo sapiens
Source: Gene Ontology annotations
Aspect: biological process
Evidence codes: IMP mutant phenotype; ISS sequence or structural similarity

Genes annotated directly (1):
- ATP5IF1 (ATP synthase inhibitory factor subunit 1): involved in, IMP PMID:24005319; ISS

GO term: negative regulation of mitochondrial ATP synthesis coupled proton transport
Any process that stops, prevents or reduces the frequency, rate or extent of mitochondrial ATP synthesis coupled proton transport.
Identifier: GO:1905707
Parent terms: is a regulation of mitochondrial ATP synthesis coupled proton transport; is a negative regulation of ATP biosynthetic process
Regulates: negatively regulates proton motive force-driven mitochondrial ATP synthesis
